Organism: Gallus gallus
Source: miRDB v6.0
Method: targets predicted by MirTarget, scored from 50 to 100; a score above 80 is most likely real

Predicted targets, score 80 to 90 (124):
- ABCG1 (ATP binding cassette subfamily G member 1)
- ADAM12 (ADAM metallopeptidase domain 12)
- ADAMTS12 (ADAM metallopeptidase with thrombospondin type 1 motif 12)
- ADAMTS18 (ADAM metallopeptidase with thrombospondin type 1 motif 18)
- ANKRD13B (ankyrin repeat domain 13B)
- AP1G1 (adaptor related protein complex 1 gamma 1 subunit)
- APCDD1L (APC down-regulated 1 like)
- ARL8B (ADP ribosylation factor like GTPase 8B)
- ATP1B1 (ATPase Na+/K+ transporting subunit beta 1)
- B3GNT5 (UDP-GlcNAc:betaGal beta-1,3-N-acetylglucosaminyltransferase 5)
- BCO1 (beta-carotene oxygenase 1)
- BLMH (bleomycin hydrolase)
- CAMK1D (calcium/calmodulin dependent protein kinase ID)
- CASP3 (caspase 3)
- CCDC177 (coiled-coil domain containing 177)
- CCDC85A (coiled-coil domain containing 85A)
- CCNL2 (cyclin L2)
- CD83 (CD83 molecule)
- CDK6 (cyclin dependent kinase 6)
- CEP85 (centrosomal protein 85)
- CEP97 (centrosomal protein 97)
- CHIC2 (cysteine rich hydrophobic domain 2)
- CMTR2 (cap methyltransferase 2)
- COMMD2 (COMM domain containing 2)
- CPEB3 (cytoplasmic polyadenylation element binding protein 3)
- CPSF7 (cleavage and polyadenylation specific factor 7)
- CSPG4B (chondroitin sulfate proteoglycan 4B)
- DCUN1D3 (defective in cullin neddylation 1 domain containing 3)
- DIO2 (deiodinase, iodothyronine type II)
- DPF2 (double PHD fingers 2)
- DPP8 (dipeptidyl peptidase 8)
- DPY19L1 (dpy-19 like 1)
- DSCR3 (DSCR3 arrestin fold containing)
- ELF2 (E74 like ETS transcription factor 2)
- EML6 (EMAP like 6)
- FAM168B (family with sequence similarity 168 member B)
- FBN3 (fibrillin 3)
- FBXW7 (F-box and WD repeat domain containing 7)
- FEM1B (fem-1 homolog B)
- FIGN (fidgetin, microtubule severing factor)
- FRMD4A (FERM domain containing 4A)
- GOSR2 (golgi SNAP receptor complex member 2)
- GPCPD1 (glycerophosphocholine phosphodiesterase 1)
- HBP1 (HMG-box transcription factor 1)
- HECW1 (HECT, C2 and WW domain containing E3 ubiquitin protein ligase 1)
- HEY2 (hes related family bHLH transcription factor with YRPW motif 2)
- HMGN2P46 (high mobility group nucleosomal binding domain 2 pseudogene 46)
- IP6K2 (inositol hexakisphosphate kinase 2)
- JARID2 (jumonji and AT-rich interaction domain containing 2)
- JMY (junction mediating and regulatory protein, p53 cofactor)
- KDELR3 (KDEL endoplasmic reticulum protein retention receptor 3)
- KDM4A (lysine demethylase 4A)
- KDM4B (lysine demethylase 4B)
- KDM5B (lysine demethylase 5B)
- KDSR (3-ketodihydrosphingosine reductase)
- KIAA1549L (KIAA1549 like)
- KIF26A (kinesin family member 26A)
- KLF4 (Kruppel like factor 4)
- LCOR (ligand dependent nuclear receptor corepressor)
- MAP4K4 (mitogen-activated protein kinase kinase kinase kinase 4)
- MAPRE2 (microtubule associated protein RP/EB family member 2)
- MARK3 (microtubule affinity regulating kinase 3)
- MAST4 (microtubule associated serine/threonine kinase family member 4)
- MBTD1 (mbt domain containing 1)
- MBTPS2 (membrane bound transcription factor peptidase, site 2)
- MCOLN2 (mucolipin 2)
- MFAP3 (microfibrillar associated protein 3)
- MFSD1 (major facilitator superfamily domain containing 1)
- MLF1 (myeloid leukemia factor 1)
- MOSPD2 (motile sperm domain containing 2)
- MXD1 (MAX dimerization protein 1)
- MYCN (v-myc avian myelocytomatosis viral oncogene neuroblastoma derived homolog)
- MYO1B (myosin IB)
- NANP (N-acetylneuraminic acid phosphatase)
- NAPB (NSF attachment protein beta)
- NATD1 (N-acetyltransferase domain containing 1)
- NCKAP5 (NCK associated protein 5)
- NQO2 (NAD(P)H quinone dehydrogenase 2)
- ODF2 (outer dense fiber of sperm tails 2)
- ORMDL2 (ORMDL sphingolipid biosynthesis regulator 2)
- OSBPL6 (oxysterol binding protein like 6)
- PAG1 (phosphoprotein membrane anchor with glycosphingolipid microdomains 1)
- PIK3R1 (phosphoinositide-3-kinase regulatory subunit 1)
- PITPNM2 (phosphatidylinositol transfer protein membrane associated 2)
- PLEKHF2 (pleckstrin homology and FYVE domain containing 2)
- PLEKHG1 (pleckstrin homology and RhoGEF domain containing G1)
- PLPPR5 (phospholipid phosphatase related 5)
- PPP4R3B (protein phosphatase 4 regulatory subunit 3B)
- PRDM11 (PR/SET domain 11)
- PRPSAP1 (phosphoribosyl pyrophosphate synthetase associated protein 1)
- PRSS23 (protease, serine 23)
- PXYLP1 (2-phosphoxylose phosphatase 1)
- RAB12 (RAB12, member RAS oncogene family)
- RGS9BP (regulator of G-protein signaling 9 binding protein)
- RUMY1 (regulator of UNG2 and MKLN1 interacting yippee protein 1)
- SCHIP1 (schwannomin interacting protein 1)
- SCML4 (Scm polycomb group protein like 4)
- SESTD1 (SEC14 and spectrin domain containing 1)
- SGK1 (serum/glucocorticoid regulated kinase 1)
- SGMS2 (sphingomyelin synthase 2)
- SH3PXD2A (SH3 and PX domains 2A)
- SHROOM2 (shroom family member 2)
- SLC25A15 (solute carrier family 25 member 15)
- SMURF2 (SMAD specific E3 ubiquitin protein ligase 2)
- SNX19 (sorting nexin 19)
- STAG2 (stromal antigen 2)
- STX11 (syntaxin 11)
- TADA2B (transcriptional adaptor 2B)
- TAF5 (TATA-box binding protein associated factor 5)
- TCEANC2 (transcription elongation factor A N-terminal and central domain containing 2)
- TDG (thymine DNA glycosylase)
- TMEM169 (transmembrane protein 169)
- TMEM201 (transmembrane protein 201)
- TRA2B (transformer 2 beta homolog)
- TROVE2 (TROVE domain family member 2)
- UNKL (unk like zinc finger)
- USP22 (ubiquitin specific peptidase 22)
- USP34 (ubiquitin specific peptidase 34)
- USP42 (ubiquitin specific peptidase 42)
- USP6NL (USP6 N-terminal like)
- YBX3 (Y-box binding protein 3)
- ZBTB10 (zinc finger and BTB domain containing 10)
- ZC4H2 (zinc finger C4H2-type containing)
- ZNF654 (zinc finger protein 654)

Predicted targets, score 90 to 100 (115):
- IREB2 (iron responsive element binding protein 2)
- EPC1 (enhancer of polycomb homolog 1)
- SERPINH1 (serpin family H member 1)
- NAV2 (neuron navigator 2)
- MIEF1 (mitochondrial elongation factor 1)
- COL9A1 (collagen type IX alpha 1 chain)
- AMMECR1L (AMMECR1 like)
- COL4A2 (collagen type IV alpha 2 chain)
- PHF10 (PHD finger protein 10)
- NUDT4 (nudix hydrolase 4)
- LOXL2 (lysyl oxidase like 2)
- COL4A6 (collagen type IV alpha 6 chain)
- COL15A1 (collagen type XV alpha 1 chain)
- TUBB2B (tubulin beta 2B class IIb)
- PXDN (peroxidasin)
- COL6A3 (collagen type VI alpha 3 chain)
- MAPRE1 (microtubule associated protein RP/EB family member 1)
- PMP22 (peripheral myelin protein 22)
- TRIB2 (tribbles pseudokinase 2)
- TNFAIP3 (TNF alpha induced protein 3)
- PPP1R13B (protein phosphatase 1 regulatory subunit 13B)
- DOT1L (DOT1 like histone lysine methyltransferase)
- COL3A1 (collagen type III alpha 1 chain)
- COL6A2 (collagen type VI alpha 2 chain)
- RAB30 (RAB30, member RAS oncogene family)
- ADAMTS6 (ADAM metallopeptidase with thrombospondin type 1 motif 6)
- WFDC1 (WAP four-disulfide core domain 1)
- WNT9B (Wnt family member 9B)
- C1QTNF6 (C1q and TNF related 6)
- PSMD13 (proteasome 26S subunit, non-ATPase 13)
- MYBL2 (MYB proto-oncogene like 2)
- VPS37B (VPS37B subunit of ESCRT-I)
- TFAP2C (transcription factor AP-2 gamma)
- FSTL1 (follistatin like 1)
- TET2 (tet methylcytosine dioxygenase 2)
- SMTNL2 (smoothelin like 2)
- PARG (poly(ADP-ribose) glycohydrolase)
- FREM1 (FRAS1 related extracellular matrix 1)
- FBN2 (fibrillin 2)
- NUFIP2 (NUFIP2, FMR1 interacting protein 2)
- ERLIN1 (ER lipid raft associated 1)
- ZFP36L1 (ZFP36 like 1 zinc finger CCCH-type)
- NPAS3 (neuronal PAS domain protein 3)
- PLP1 (proteolipid protein 1)
- ATAD2B (ATPase family, AAA domain containing 2B)
- EML4 (EMAP like 4)
- PCGF3 (polycomb group ring finger 3)
- UBE2H (ubiquitin conjugating enzyme E2 H)
- SLCO5A1 (solute carrier organic anion transporter family member 5A1)
- E2F7 (E2F transcription factor 7)
- MAP6 (microtubule associated protein 6)
- FBLN2 (fibulin 2)
- DLG2 (discs large MAGUK scaffold protein 2)
- DDX3X (DEAD-box helicase 3X)
- ENTPD1 (ectonucleoside triphosphate diphosphohydrolase 1)
- CCNYL1 (cyclin Y like 1)
- KNDC1 (kinase non-catalytic C-lobe domain containing 1)
- SLX4 (SLX4 structure-specific endonuclease subunit homolog)
- DAB2 (DAB adaptor protein 2)
- ADAMTS9 (ADAM metallopeptidase with thrombospondin type 1 motif 9)
- COL1A2 (collagen type I alpha 2 chain)
- COL4A1 (collagen type IV alpha 1 chain)
- ELN (elastin)
- RAP1GDS1 (Rap1 GTPase-GDP dissociation stimulator 1)
- HACD1 (3-hydroxyacyl-CoA dehydratase 1)
- NAV3 (neuron navigator 3)
- COL7A1 (collagen type VII alpha 1)
- PPM1E (protein phosphatase, Mg2+/Mn2+ dependent 1E)
- TLL1 (tolloid like 1)
- WDHD1 (WD repeat and HMG-box DNA binding protein 1)
- COL11A1 (collagen type XI alpha 1 chain)
- COL5A1 (collagen type V alpha 1 chain)
- XKR7 (XK related 7)
- WASHC4 (WASH complex subunit 4)
- KIAA1549 (KIAA1549)
- MPZL1 (myelin protein zero like 1)
- RLF (rearranged L-myc fusion)
- BMT2 (base methyltransferase of 25S rRNA 2 homolog)
- CRYBA1 (crystallin beta A1)
- NEXMIF (neurite extension and migration factor)
- CNR1 (cannabinoid receptor 1)
- PDIK1L (PDLIM1 interacting kinase 1 like)
- ADAMTS15 (ADAM metallopeptidase with thrombospondin type 1 motif, 15)
- LIN54 (lin-54 DREAM MuvB core complex component)
- COL8A1 (collagen type VIII alpha 1 chain)
- ASXL3 (additional sex combs like 3, transcriptional regulator)
- GPATCH2 (G-patch domain containing 2)
- COL4A5 (collagen type IV alpha 5 chain)
- COL2A1 (collagen type II alpha 1 chain)
- PRSS35 (protease, serine 35)
- TRAF3 (TNF receptor associated factor 3)
- AKR1D1 (aldo-keto reductase family 1 member D1)
- FBN1 (fibrillin 1)
- MYO16 (myosin XVI)
- XKR6 (XK related 6)
- KIF26B (kinesin family member 26B)
- CBX6 (chromobox 6)
- BRWD3 (bromodomain and WD repeat domain containing 3)
- KCTD5 (potassium channel tetramerization domain containing 5)
- COL6A1 (collagen type VI alpha 1 chain)
- YTHDF1 (YTH N6-methyladenosine RNA binding protein 1)
- REV3L (REV3 like, DNA directed polymerase zeta catalytic subunit)
- COL5A2 (collagen type V alpha 2 chain)
- SPPL2C (signal peptide peptidase like 2C)
- EML5 (EMAP like 5)
- RNF19A (ring finger protein 19A, RBR E3 ubiquitin protein ligase)
- MYNN (myoneurin)
- GID8 (GID complex subunit 8)
- UBE2V1 (ubiquitin conjugating enzyme E2 V1)
- ADAMTS17 (ADAM metallopeptidase with thrombospondin type 1 motif 17)
- CLK2 (CDC like kinase 2)
- PHC1 (polyhomeotic homolog 1)
- ANKRD13C (ankyrin repeat domain 13C)
- ADAMTS7 (ADAM metallopeptidase with thrombospondin type 1 motif 7)
- HMCN1 (hemicentin 1)

Transcript models since retired from RefSeq, score 80 or more (86):
XM_001234658 XM_004935577 XM_004936544 XM_004938345 XM_004941321 XM_004943520 XM_004945280 XM_004945282 XM_015276045 XM_015276224 XM_015276699 XM_015276702 XM_015277475 XM_015277823 XM_015277824 XM_015277857 XM_015278701 XM_015278708 XM_015278735 XM_015279206 XM_015279318 XM_015279386 XM_015279387 XM_015279699 XM_015280412
XM_015280483 XM_015280485 XM_015280725 XM_015280966 XM_015280967 XM_015281617 XM_015281619 XM_015281620 XM_015281621 XM_015281779 XM_015281895 XM_015282969 XM_015283174 XM_015283381 XM_015283382 XM_015283984 XM_015283993 XM_015284635 XM_015284687 XM_015284688 XM_015284689 XM_015284690 XM_015287841 XM_015288288 XM_015289144
XM_015289151 XM_015289202 XM_015289203 XM_015289564 XM_015289934 XM_015289935 XM_015292263 XM_015292264 XM_015292274 XM_015292470 XM_015293331 XM_015293374 XM_015293375 XM_015293376 XM_015293377 XM_015293378 XM_015293534 XM_015294519 XM_015294520 XM_015294629 XM_015294631 XM_015294823 XM_015295360 XM_015295361 XM_015295365
XM_015295366 XM_015295367 XM_015295686 XM_015295688 XM_015296211 XM_015298698 XM_015298701 XM_015299865 XM_415932 XM_418870 XM_425086

microRNA: gga-miR-29b-3p
